# oculomotor nerve development

Organism: Canis lupus familiaris
Source: Gene Ontology annotations
Aspect: biological process
Evidence codes: IEA electronic annotation; ISS sequence or structural similarity

The process whose specific outcome is the progression of the oculomotor nerve over time, from its formation to the mature structure. This motor nerve innervates all extraocular muscles except the superior oblique and the lateral rectus muscles. The superior division supplies the levator palpebrae superioris and superior rectus muscles. The inferior division supplies the medial rectus, inferior rectus and inferior oblique muscles. This nerve also innervates the striated muscles of the eyelid. Pupillary constriction and lens movement are mediated by this nerve for near vision. In the orbit the inferior division sends branches that enter the ciliary ganglion where they form functional contacts (synapses) with the ganglion cells. The ganglion cells send nerve fibers into the back of the eye where they travel to ultimately innervate the ciliary muscle and the constrictor pupillae muscle.

Genes annotated directly (1):
- ACKR3 (atypical chemokine receptor 3): involved in, ISS; IEA

Further genes annotated to more specific terms (1):
PHOX2A

Identifier: GO:0021557
Synonyms: cranial nerve 3 development; cranial nerve III development
Parent terms: is a cranial nerve development; part of preganglionic parasympathetic fiber development
Child terms with annotated genes: oculomotor nerve morphogenesis (1)
